Organism: Homo sapiens
Source: Harmonizome dataset DISEASES Text-mining Gene-Disease Association Evidence Scores
Set type: disease
Association: gene-disease associations from automated text-mining of biomedical literature
Measurement: association by text-mining

Genes (74):
CD300E, URI1, MASP1, KCNK2, CFP, ETNK1, CCL27, MASP2, CD4, CD84, SARS1, IL1A, FBXO17, C1R, CD79A, GRHPR, HCN2, TRIM47, FLNA, PEG3, NKX2-1, CYP20A1, C1S, GSTA3, GSTA2,
GSTA4, GSTA1, NOTUM, IKBKG, ATG4C, TSLP, C5, TIPARP, ICAM2, DSC3, PCLAF, IL1B, MS4A2, NT5C, CLEC2A, WARS1, FCER2, GGT2P, IL5, LBR, MBL2, ALB, DSG3, HPX, DSG1,
LGALS7, SERPINB1, AICDA, RRM1, CXCR1, TNF, ABCC1, HP, CTRL, HPR, IL6R, CD40LG, TGFB3, SMAD7, CAT, CD40, SELE, EZR, GGT1, PTGDS, IL6, HPGDS, ICAM1, CCL17

Gene list: mite infestation
A parasitic ectoparasitic infectious disease that involves infestation of mites belonging to the family Sarcoptidae, Trombiculidae and Demodicidae. (Human Disease Ontology, DOID_7894)
